Organism: Homo sapiens
Source: Enrichr library DepMap CRISPR GeneDependency CellLines 2023
Set type: genes whose CRISPR knockout reduces the fitness of a cancer cell line
Resource: https://depmap.org/

Genes (192):
SMIM3, GGN, COA5, SETD1B, UBE2Z, CNOT9, PDCD6IP, ARHGAP11A, BRAT1, C1QBP, MED19, GOLGA8R, LELP1, XKR8, HNRNPUL2, SLC35D2, HOXD13, YAP1, FAM229A, RFC1, HNRNPR, CLPP, TUFM, FPGS, ASH2L,
APH1A, USP17L13, ZNF143, FKBP1A, COX5B, FGFBP3, CLK2, LST1, BARD1, GCAT, SNRNP48, YEATS2, PROCA1, RCOR2, SMIM7, JMJD6, METTL17, TACC3, MZT2A, EIF3L, EXTL2, SLC25A10, LARP6, NDE1, C1orf162,
IGLON5, SNAP29, MBTD1, E2F3, LIN9, RICTOR, CMIP, H2AC25, BRCA1, GOT2, MRPL9, VTI1B, SDHAF2, MRPL24, REV3L, ARTN, MLX, RHOF, PRRC2A, ATP5MG, CKS2, GCSH, MRPL58, SOWAHC, ZFC3H1,
CMC1, LIN7C, RANBP1, KCNJ9, GON4L, PIAS1, LSM14A, PFAS, NDUFA6, E2F1, NAMPT, TOX4, PARS2, TMEM127, THUMPD1, CHTF18, MEAF6, COASY, C17orf58, TAFAZZIN, TMEM11, ZFYVE16, TTC19, H2AC8, RRAGA,
CTBP2, POFUT4, CS, OR1E2, GOLGA8N, LLPH, ACHE, FAM50A, YPEL1, SLC25A5, UBA5, SERF2, MT1X, HOXD11, BET1, UBA6, CHTF8, TSC22D2, MRPL17, MRPL12, GSTM3, TCERG1, HAPLN2, TMX2, ARHGEF5,
CTAGE9, HNRNPA0, UNC50, JUNB, SLC3A2, HNRNPA1L2, OR4C46, ARID2, MT2A, SSH2, GGTLC1, RAB6A, EGR2, ZZZ3, RPRD2, TEFM, NDUFA2, PTMS, BCL9, EPC2, SSX5, FBLIM1, PRPF39, CYP2J2, MRPS2,
OR6C6, UQCRQ, H3C11, CITED4, ATXN10, SVBP, VPS54, MPV17L2, ERAL1, PTTG1, DROSHA, ASCL1, OR4N2, RGP1, KRAS, ASB6, OR4K1, LENG8, IRS2, MICOS10, GGCX, NASP, MIX23, CNOT6L, OR1D5,
SOX2, OLFML3, MED7, TWF1, NXT1, TIPARP, UBAP2L, AQP7, GOLGA6B, MRPS28, NDUFA5, CNOT2, COQ2, MED10, ZC3H13, KMT5B, PDCL

Gene list: Lu-165
